Transcription factor: dpl-1 (Transcription factor dpl-1)
Organism: Caenorhabditis elegans
Source: TFLink, small- and large-scale evidence

Targets (3253):
aagr-3 aak-2 aakb-2 aakg-1 aakg-5 aars-1 aars-2 aat-3 aatf-1 abce-1 abcf-1 abcf-2 abcf-3 abhd-11.2 abhd-12 abhd-14 abhd-5.2 abi-1 abl-1 abt-2 abtm-1 abts-1 abu-13 acaa-2 acbp-6
acc-1 acc-4 acdh-13 acdh-3 acdh-9 ace-4 acin-1 acl-1 acl-2 acl-3 acl-5 acl-6 acl-8 acly-2 aco-1 aco-2 acp-1 acr-12 acr-5 acs-1 acs-11 acs-13 acs-17 acs-19 acs-2
acs-21 acs-4 act-1 act-2 act-3 acy-1 acy-3 ada-2 adk-1 adm-4 adpr-1 adr-1 aex-1 aex-5 afmd-2 agef-1 agl-1 ags-3 agt-2 aha-1 ahcy-1 ahsa-1 ain-1 ain-2 aip-1
aipl-1 air-1 air-2 ajm-1 aka-1 akap-17A akir-1 akt-1 akt-2 aldo-2 alfa-1 alg-2 alg-5 algn-10 algn-13 algn-14 algn-5 algn-6 alh-1 alh-2 alh-4 alh-6 alh-8 alh-9 alkb-7
allo-1 alx-1 aly-2 aly-3 ama-1 aman-2 amph-1 amx-3 anat-1 angl-1 ani-1 ani-2 ani-3 anmt-1 anmt-2 ant-1.1 apa-2 apb-1 apc-11 apc-2 apd-3 apg-1 apm-1 apm-3 app-1
aps-1 aps-2 aps-3 apt-9 aptf-2 apx-1 apy-1 aqp-10 aqp-9 arf-1 arf-5 arf-6 ari-1.1 ari-1.4 arid-1 arl-13 arl-8 arle-14 arp-1 arp-11 arrd-18 arrd-19 arv-1 arx-2 arx-3
arx-4 arx-5 arx-6 arx-7 asb-2 asd-1 asd-2 asfl-1 asg-1 asg-2 ash-2 asic-2 asp-8 aspm-1 atad-3 atf-4 atf-6 atf-7 atfs-1 atg-13 atg-16.1 atg-16.2 atg-18 atg-2 atg-3
atg-4.1 atg-9 atg9 atgl-1 atgp-1 ath-1 athp-1 atl-1 atm-1 atn-1 atp-1 atp-2 atp-3 atp-4 atp-5 attf-2 attf-3 attf-4 attf-6 atx-2 atx-3 ave-1 avr-14 baf-1 bag-1
bath-36 bath-38 bath-39 bath-40 bath-41 bath-42 bath-43 bath-44 bath-46 bath-5 bbs-1 bbs-9 bca-1 bcat-1 bckd-1A bckd-1B bcl-7 bcmo-2 bec-1 best-13 bet-1 bet-2 bir-1 bir-2 bli-1
bli-4 bli-6 blos-4 bmk-1 bmy-1 bpl-1 bpnt-1 bra-1 bra-2 brc-1 brc-2 brd-1 bre-4 bre-5 bris-1 brp-1 btb-20 btb-4 btb-7 btb-9 btbd-10 btf-1 bub-1 bub-3 bud-31
byn-1 C51G7.1 C51G7.4 C51G7.5 cab-1 cacn-1 cah-1 calf-1 calm-1 calu-1 calu-2 cap-1 cap-2 capg-1 capg-2 car-1 cars-1 cas-1 cash-1 cav-1 cav-2 cbd-1 cbl-1 cblc-1 cbp-1
ccar-1 ccch-1 ccch-3 cccp-1 ccdc-47 ccf-1 cchl-1 ccm-3 ccnk-1 ccr-4 cct-1 cct-2 cct-3 cct-4 cct-5 cct-6 cct-7 cct-8 ccz-1 cdap-2 cdc-14 cdc-25.2 cdc-25.3 cdc-37 cdc-42
cdc-48.1 cdc-48.2 cdc-5L cdc-6 cdc-7 cdc-73 cdd-1 cdd-2 cdf-1 cdgs-1 cdh-4 cdk-1 cdk-11.1 cdk-11.2 cdk-12 cdk-2 cdk-4 cdk-5 cdk-7 cdk-8 cdk-9 cdka-1 cdkr-3 cdl-1 cdr-4
cdr-6 cdt-1 cdt-2 cebp-1 cebp-2 cec-1 cec-10 cec-3 cec-4 cec-5 cec-7 cec-8 ceclc-5 ced-10 ced-2 ced-5 ced-7 cee-1 ceh-100 ceh-2 ceh-20 ceh-38 ceh-39 ceh-43 ceh-49
ceh-6 ceh-62 ceh-83 ceh-88 ceh-89 ceh-92 ceh-93 ceh-99 cel-1 cep-1 cept-2 cerk-1 cest-5.1 cey-1 cey-2 cey-3 cey-4 cfap-36 cfim-1 cfim-2 cgh-1 cgp-1 chaf-1 chaf-2 chat-1
chc-1 chch-3 chd-1 chd-3 chd-7 chil-24 chin-1 chk-1 chk-2 chmp-7 chn-1 chp-1 chs-1 chst-1 chtl-1 chup-1 cic-1 cids-1 cids-2 cin-4 cisd-1 cisd-3.1 cisd-3.2 cit-1.1 cit-1.2
cJTB-like ckb-1 ckb-4 cki-2 cku-80 clec-104 clec-126 clec-140 clec-146 clec-169 clec-196 clec-213 clec-53 clec-57 clec-71 clec-87 clec-88 clec-91 clh-3 clh-5 clic-1 clip-1 clp-2 clp-4 clp-8
clpp-1 clr-1 cls-2 cls-3 clsp-1 clu-1 cmk-1 cmt-1 cnb-1 cnep-1 cnk-1 cnnm-2 cnt-1 cnx-1 coa-3 coa-4 coa-5 cogc-2 cogc-3 cogc-4 cogc-6 cogc-8 coh-1 coh-3 coh-4
col-101 col-111 col-117 col-142 col-157 col-185 col-2 col-38 col-42 col-45 col-63 col-71 col-72 col-8 com-1 copa-1 copb-2 copd-1 cope-1 copg-1 copz-1 coq-3 coq-4 coq-5 cor-1
cosa-1 cox-10 cox-11 cox-14 cox-16 cox-17 cox-4 cox-5A cox-5B cox-6A cox-6B cox-6C cox-7C cpar-1 cpf-1 cpf-2 cpg-1 cpg-2 cpg-3 cpg-4 cpg-8 cpg-9 cpi-2 cpn-3 cpna-3
cpr-6 cpsf-1 cpsf-2 cpsf-4 cpt-2 cpz-1 cpz-2 cra-1 crh-1 crh-2 cri-3 crld-1 crml-1 crn-1 crn-2 crn-4 crn-7 crt-1 csa-1 csb-1 csc-1 csn-1 csn-2 csn-5 csn-6
csnk-1 csp-3 csq-1 csr-1 ctc-3 ctf-4 ctf-8 ctl-3 ctns-1 ctr-9 cts-1 ctsa-1.1 cua-1 cuc-1 cul-1 cul-2 cul-3 cul-4 cup-14 cup-15 cup-2 cup-5 cus-2 cutl-1 cutl-22
cutl-23 cwc-15 cyb-1 cyb-2.1 cyb-2.2 cyb-3 cyc-1 cyc-2.1 cye-1 cyk-3 cyk-4 cyk-7 cyl-1 cyld-1 cyn-1 cyn-10 cyn-11 cyn-12 cyn-15 cyn-3 cyn-4 cyn-5 cyn-7 cyn-8 cyp-25A4
cyp-31A2 cyp-31A3 cyp-31A5 cyp-33A1 cyp-33C2 cyp-33C4 cyp-33C6 cyp-33C7 cyp-33C8 cyp-33C9 cyp-34A5 cyp-43A1 cysl-3 cyy-1 czw-1 daao-1 dad-1 daf-1 daf-10 daf-14 daf-15 daf-16 daf-18 daf-19 daf-2
daf-31 daf-41 dagl-2 dao-5 dapk-1 dars-1 daz-1 dbt-1 dcaf-1 dcap-1 dcap-2 dcn-1 dcp-66 dcr-1 dcs-1 ddb-1 ddi-1 ddo-1 ddo-2 ddp-1 ddx-15 ddx-17 ddx-19 ddx-23 decr-1.1
denn-4 deps-1 dex-1 dgtr-1 dhc-1 dhfr-1 dhhc-10 dhhc-11 dhhc-14 dhhc-4 dhhc-6 dhhc-7 dhod-1 dhp-1 dhs-1 dhs-11 dhs-13 dhs-17 dhs-2 dhs-25 dhs-30 dhs-6 dhs-8 dhs-9 did-2
dif-1 din-1 dis-3 disl-2 dkf-2 dlat-1 dlat-2 dlc-1 dld-1 dli-1 dlk-1 dlst-1 dmd-6 dna-2 dnc-1 dnc-2 dnc-3 dnc-4 dnj-1 dnj-10 dnj-11 dnj-12 dnj-13 dnj-14 dnj-15
dnj-16 dnj-17 dnj-19 dnj-20 dnj-22 dnj-23 dnj-25 dnj-26 dnj-27 dnj-28 dnj-29 dnj-5 dnj-7 dnj-8 dnj-9 dnpp-1 dnsn-1 dog-1 dohh-1 dot-1.1 dpf-3 dpff-1 dph-2 dpl-1 dpm-3
dpy-23 dpy-26 dpy-27 dpy-30 dpy-31 drap-1 dre-1 drh-1 drh-3 drn-1 drp-1 drr-2 drsh-1 dsb-1 dsb-2 dscc-1 dsh-1 dsh-2 dsl-6 duo-1 duo-3 dus-2 dut-1 duxl-1 dvc-1
dxbp-1 dyb-1 dyf-1 dyf-2 dyf-3 dyn-1 dys-1 eaf-1 eak-7 ears-2 eas-1 eat-16 eat-2 eat-4 eat-6 ebp-2 ech-1.2 ech-2 ech-4 ech-5 ech-6 ect-2 edc-4 eea-1 eef-1A.1
eef-1B.1 eef-1B.2 eef-1G eef-2 eel-1 efhd-1 efl-1 efr-3 eftu-2 egg-1 egg-2 egg-3 egg-4 egg-5 egg-6 egl-10 egl-3 egl-30 egl-4 egl-45 egli-1 ego-1 ego-2 egrh-2 ehbp-1
ehs-1 eif-1 eif-1.A eif-2A eif-2Bbeta eif-2Bdelta eif-2Bepsilon eif-2beta eif-2Bgamma eif-2D eif-2gamma eif-3.B eif-3.C eif-3.D eif-3.E eif-3.G eif-3.H eif-3.I eif-3.J eif-6 ekl-1 ekl-4 ekl-5 ekl-6 ekl-7
elb-1 elks-1 ell-1 elli-1 elo-1 elpc-1 elpc-2 elpc-4 emb-1 emb-27 emb-4 emb-5 emc-1 emc-2 emc-6 emr-1 enol-1 enpl-1 enri-1 ent-1 ent-2 ent-6 enu-3.1 enu-3.2 enu-3.3
enu-3.5 eor-1 eor-2 epc-1 epg-2 epg-4 epg-5 epg-6 epg-7 epg-8 epn-1 ept-1 era-1 erd-2.2 erfa-1 erfa-3 ergi-3 erh-1 eri-12 eri-3 eri-5 eri-6 eri-6/7 eri-7 eri-9
erl-1 erm-1 ero-1 erp-44.1 ess-2 ethe-1 ets-4 ets-6 evl-14 evl-18 exc-15 exo-3 exoc-7 exoc-8 exos-2 exos-3 exos-4.1 exos-7 exos-8 exos-9 F45E12.5 fahd-1 fan-1 far-4 farl-11
fars-1 fars-3 fat-3 fau-1 fbp-1 fbxa-10 fbxa-106 fbxa-11 fbxa-111 fbxa-128 fbxa-13 fbxa-137 fbxa-141 fbxa-145 fbxa-150 fbxa-152 fbxa-153 fbxa-167 fbxa-184 fbxa-215 fbxa-218 fbxa-222 fbxa-24 fbxa-26 fbxa-3
fbxa-37 fbxa-39 fbxa-4 fbxa-43 fbxa-63 fbxa-64 fbxa-65 fbxa-66 fbxa-67 fbxa-72 fbxa-76 fbxa-77 fbxa-79 fbxa-90 fbxa-94 fbxa-95 fbxb-100 fbxb-58 fbxb-69 fbxb-72 fbxb-85 fbxb-88 fbxb-97 fbxc-14 fbxc-19
fbxc-23 fbxc-33 fbxc-36 fbxc-39 fbxc-44 fbxc-50 fbxc-54 fcd-2 fce-2 fcho-1 fem-1 fem-2 fem-3 fib-1 fic-1 figl-1 fil-1 fip-1 fipp-1 fipr-17 fipr-22 fipr-4 fitm-2 fkb-1 fkb-2
fkb-5 fkb-6 fkb-7 FKBP-2 fkh-7 flap-1 flcn-1 fld-1 flh-1 flh-3 fli-1 flp-23 fmo-5 fncm-1 fnta-1 fntb-1 fog-1 folt-1 frg-1 frl-1 frm-1 frm-10 frm-3 frpr-14 ftn-1
ftt-2 fubl-1 fubl-2 fubl-3 fum-1 fust-1 fzo-1 fzy-1 gad-1 gakh-1 gap-3 gars-1 gas-1 gbas-1 gbh-1 gcc-1 gcc-2 gck-1 gck-2 gcl-1 gcn-1 gcn-2 gcna-1 gcp-2.1 gcsh-2
gcst-1 gcy-28 gcy-33 gcy-35 gdh-1 gdi-1 gei-14 gei-17 gei-4 gei-6 gem-1 gen-1 ger-1 ges-1 gex-2 gex-3 gfat-1 gfat-2 gfi-2 gfi-3 gfl-1 gfm-1 ggtb-1 ghi-1 gid-8
git-1 gkow-1 glb-1 glb-14 glb-19 glb-25 gld-1 gld-2 gld-3 glh-1 glh-2 glh-4 glit-1 gln-1 gln-3 gln-5 gln-6 glo-4 glp-1 glp-4 glr-2 glr-6 glr-8 glrx-10 glrx-3
GluClX gly-12 gly-13 gly-20 gly-5 gly-7 gly-8 gly-9 gmeb-1 gmn-1 gmps-1 gna-1 gna-2 gnrr-7 goa-1 gob-1 golg-2 gon-14 gon-4 gop-1 got-2.2 gpa-16 gpa-7 gpa-9 gpaa-1
gpap-1 gpb-1 gpb-2 gpc-2 gpcp-1 gpd-1 gpd-4 gpdh-2 gpi-1 gpr-1 gpr-2 gras-1 grk-1 grk-2 grl-21 grld-1 grp-1 grsp-3 gsa-1 gsp-2 gsp-4 gsr-1 gss-1 gst-19 gst-20
gst-24 gst-27 gst-30 gst-31 gst-32 gst-42 gst-43 gst-44 gst-5 gst-7 gst-8 gstk-1 gstk-2 gsy-1 gtbp-1 gtf-2E2 gtsf-1 guk-1 gut-2 gyf-1 gyg-2 hach-1 haf-2 haf-3 haf-4
haf-6 haf-7 hal-2 hal-3 har-1 hars-1 hasp-1 hat-1 hcf-1 hcp-1 hcp-2 hcp-3 hcp-4 hcp-6 hda-1 hda-11 hda-6 hecd-1 hecw-1 hel-1 herc-1 heri-1 hex-3 hgap-1 hgap-2
hgo-1 hgrs-1 hid-1 hif-1 hil-1 hil-2 hil-4 hil-7 him-1 him-10 him-17 him-19 him-6 hinf-1 hint-3 hip-1 hira-1 his-1 his-2 his-24 his-3 his-35 his-4 his-41 his-48
his-72 hlh-11 hlh-17 hlh-30 hmg-1.1 hmg-1.2 hmg-11 hmg-12 hmg-20 hmg-3 hmg-4 hmg-6 hmgr-1 hmgs-1 hmp-1 hop-1 hphd-1 hpk-1 hpo-10 hpo-11 hpo-12 hpo-13 hpo-18 hpo-2 hpo-29
hpo-32 hpo-35 hpo-40 hpo-8 hpo-9 hpr-17 hpr-9 hrde-4 hrg-1 hrg-2 hrpa-1 hrpf-1 hrpf-2 hrpk-1 hrpl-1 hrpr-1 hrpu-1 hrpu-2 hsb-1 hsd-2 hsp-1 hsp-110 hsp-16.2 hsp-16.41 hsp-3
hsp-4 hsp-6 hsp-60 hsp-90 hsr-9 hst-1 hst-2 hst-6 htz-1 hum-2 hum-5 hum-8 hus-1 hut-1 hxk-1 hxk-2 hxk-3 hyl-2 hyls-1 iars-1 icd-1 icd-2 icl-1 icln-1 icp-1
ida-1 idh-1 idh-2 idha-1 idhb-1 idhg-1 idhg-2 ifbp-1 ife-2 ife-3 ife-4 ife-5 ifet-1 iff-1 iff-2 iffb-1 ifg-1 ift-139 ift-43 ift-81 ify-1 ikb-1 ikke-1 ile-1 ile-2
ilkp-1 ima-1 ima-2 ima-3 imb-1 imb-2 imb-3 immp-1 immt-1 imp-2 imp-3 imph-1 impt-1 inf-1 ing-3 ins-39 inso-1 ints-1 ints-11 ints-2 ints-3 ints-4 ints-5 ints-6 ints-8
ints-9 inx-12 inx-13 inx-14 inx-22 ipgm-1 ipla-1 ipla-2 ipla-3 ipla-6 ipla-7 ippk-1 ire-1 irg-2 irk-3 iscu-1 islo-1 isp-1 istr-1 isw-1 isy-1 itsn-1 ivd-1 ivns-1 ivph-3
jhdm-1 jkk-1 jmjc-1 jmjd-1.2 jmjd-4 jnk-1 jph-1 jtr-1 jun-1 kars-1 kat-1 kbp-1 kbp-3 kbp-4 kbp-5 kbrl-1 kdp-1 kel-1 kel-3 kgb-1 kin-1 kin-10 kin-14 kin-2 kin-20
kin-29 kin-3 kin-4 klc-1 kle-2 klp-11 klp-15 klp-16 klp-18 klp-19 klp-7 knl-1 knl-2 knl-3 krr-1 ksr-2 kup-1 kvs-3 kxd-1 lab-1 lact-9 larp-1 larp-5 lars-1 lbp-4
lbp-9 lcmt-1 ldh-1 ldp-1 lea-1 lec-1 lec-12 lec-4 lem-2 lem-3 lem-4 lep-2 let-23 let-391 let-418 let-49 let-504 let-607 let-630 let-70 let-711 let-716 let-721 let-754 let-805
let-858 let-92 let-99 letm-1 lev-11 lev-9 lex-1 lfi-1 lgc-11 lgc-25 lgc-52 lgg-1 lgg-2 lgg-3 lgl-1 lid-1 lido-13 lido-15 lido-4 lido-7 lido-9 lig-1 lig-4 lim-8 lim-9
lin-12 lin-13 lin-14 lin-15B lin-22 lin-23 lin-25 lin-28 lin-29 lin-3 lin-35 lin-36 lin-38 lin-40 lin-44 lin-45 lin-46 lin-49 lin-5 lin-52 lin-53 lin-54 lin-59 lin-61 lin-66
lin-7 lin-8 lin-9 lip-1 lipl-7 lir-2 lir-3 lis-1 lit-1 lmd-2 lmn-1 lmp-1 lmtr-3 lnp-1 lntl-1 lonp-1 lpd-2 lpd-3 lpd-5 lpd-6 lpd-7 lpd-9 lpr-1 lpr-3 lpr-6
lr lrk-1 lron-10 lron-8 lrp-1 lsd-1 lsl-1 lsm-1 lsm-3 lsm-4 lsm-5 lsm-6 lsm-7 lst-1 lst-4 lst-5 lst-6 lsy-12 lsy-13 lsy-2 lsy-22 ltah-1.1 ltd-1 maa-1 mab-20
mac-1 madf-10 madf-11 madf-2 madf-6 madf-8 madf-9 maea-1 mafr-1 mag-1 mage-1 magi-1 magu-1 mai-1 mai-2 mak-1 mak-2 malt-1 mam-2 manf-1 mans-1 mans-3 mans-4 map-1 maph-1.1
maph-1.2 maph-1.3 maph-9 marb-1 marc-2 marc-3 marc-6 mars-1 mask-1 mat-1 math-1 math-33 mau-2 max-2 mbd-2 mbf-1 mbk-1 mbk-2 mboa-2 mboa-3 mboa-6 mboa-7 mbtr-1 mca-2 mca-3
mccc-1 mcd-1 mce-1 mcm-10 mcm-2 mcm-3 mcm-4 mcm-5 mcm-6 mcm-7 mcrs-1 mct-6 mcu-1 mdf-1 mdf-2 mdh-1 mdh-2 mdl-1 mdt-1.2 mdt-18 mdt-19 mdt-22 mdt-26 mdt-6 mdt-8
mec-6 meg-3 meg-4 mei-1 mei-2 mek-1 mek-5 mekk-3 mel-26 mel-28 mel-32 mel-46 memb-1 memb-2 memi-1 memi-2 memi-3 men-1 mep-1 mes-2 mes-4 mes-6 mesp-1 met-1 metl-1
metl-17 metl-2 metl-6 metl-9 metr-1 mett-10 mev-1 mex-1 mex-3 mex-5 mex-6 mfap-1 mff-2 mgat2 mib-1 mics-1 micu-1 mif-1 mif-3 mif-4 mig-21 mig-22 mig-38 mig-5 mina-1
miro-1 mis-12 misc-1 mix-1 miz-1 mlc-5 mlcd-1 mlh-1 mlk-1 mltn-7 mma-1 mmab-1 mmcm-1 mnat-1 mnk mnk-1 moa-2 moag-4 mob-3 mob-4 moc-3 mocs-1 mog-1 mog-3 mog-4
mog-5 mogs-1 mom-1 mom-2 mom-4 mop-25.1 mop-25.2 mop-25.3 morc-1 mpc-1 mpdu-1 mppa-1 mppb-1 mppe-1 mpst-1 mpst-3 mpz-3 mpz-5 mrck-1 mre-11 mrg-1 mrp-2 mrp-4 mrp-5 mrpl-1
mrpl-11 mrpl-12 mrpl-15 mrpl-16 mrpl-17 mrpl-18 mrpl-19 mrpl-2 mrpl-20 mrpl-23 mrpl-28 mrpl-32 mrpl-34 mrpl-35 mrpl-36 mrpl-37 mrpl-38 mrpl-39 mrpl-40 mrpl-44 mrpl-45 mrpl-47 mrpl-48 mrpl-49 mrpl-51
mrpl-55 mrpl-9 mrps-10 mrps-12 mrps-15 mrps-16 mrps-17 mrps-18A mrps-18B mrps-18C mrps-21 mrps-23 mrps-24 mrps-25 mrps-28 mrps-31 mrps-34 mrps-35 mrps-6 mrps-7 mrps-9 mrrf-1 mrs-2 mrt-2 msh-2
msh-5 msra-1 mtch-1 mtcu-2 mtm-3 mtm-5 mtm-6 mtm-9 mtpn-1 mtr-4 mtrr-1 mtss-1 mtx-1 mup-2 mup-4 mus-101 mus-81 mut-14 mut-15 mut-16 mut-7 mvb-12 mvk-1 mxl-2 myrf-1
mys-1 mys-4 mzt-1 nac-3 nap-1 nape-1 nape-2 nars-1 nas-10 nas-36 nas-4 nasp-1 nasp-2 natb-1 natc-1 nath-10 nbet-1 ncap-1 ncbp-1 ncbp-2 ncl-1 ncs-2 ndc-80 ndk-1 nduf-2.2
nduf-6 nduf-7 nduf-9 ndx-1 ndx-6 ned-8 nefr-1 neg-1 nemp-1 nep-16 nex-1 nex-2 nfi-1 nfki-1 nfm-1 nfx-1 nfya-1 nfyc-1 nhl-2 nhl-3 nhr-101 nhr-104 nhr-105 nhr-107 nhr-119
nhr-12 nhr-13 nhr-132 nhr-133 nhr-134 nhr-135 nhr-142 nhr-15 nhr-156 nhr-17 nhr-182 nhr-183 nhr-184 nhr-190 nhr-193 nhr-206 nhr-228 nhr-237 nhr-238 nhr-243 nhr-255 nhr-256 nhr-3 nhr-32 nhr-34
nhr-35 nhr-47 nhr-48 nhr-49 nhr-50 nhr-54 nhr-56 nhr-57 nhr-58 nhr-59 nhr-60 nhr-61 nhr-65 nhr-66 nhr-68 nhr-69 nhr-78 nhr-79 nhr-80 nhr-85 nhr-86 nhr-87 nhr-88 nhr-95 nhr-97
nhx-5 nhx-8 nifk-1 nipa-1 nipi-3 nit-1 nkat-3 nkb-1 nkb-3 nkcc-1 nlp-16 nlp-33 nlp-4 nmad-1 nmat-2 nmt-1 noah-1 noca-1 nog-1 nol-10 nol-14 nol-16 nol-56 nol-58 nol-6
nola-3 nono-1 nop-1 nos-2 nos-3 npp-1 npp-10 npp-11 npp-12 npp-13 npp-14 npp-15 npp-16 npp-18 npp-19 npp-2 npp-20 npp-21 npp-22 npp-23 npp-24 npp-25 npp-3 npp-5 npp-6
npp-7 npp-8 npp-9 npr-23 npr-30 nprl-2 nprt-1 nra-2 nra-4 nrd-1 nrde-2 nrde-3 nrde-4 nsf-1 nspa-9 nspc-17 nspe-8 nspf-1 nst-1 nstp-10 nstp-2 nstp-4 nstp-5 nstp-8 nsun-1
nsun-4 nsun-5 ntl-11 ntl-2.1 ntl-2.2 ntl-4 nuaf-1 nubp-1 nucb-1 nud-1 num-1 nuo-1 nuo-2 nuo-3 nuo-6 nurf-1 nxf-1 nxt-1 nyn-1 nyn-2 oac-36 oaz-1 obr-4 ocrl-1 odc-1
odr-4 oef-1 oga-1 ogdh-2 ogt-1 old-1 oma-1 oma-2 ooc-3 ooc-5 orc-1 orc-3 orc-4 orc-5 osgl-1 osm-9 osta-2 osta-3 ostb-1 ostd-1 ostf-4 otub-1 otub-2 otub-4 oxi-1
oxy-5 paa-1 pab-1 pab-2 pabp-2 pacs-1 pafo-1 pak-2 pal-1 pals-22 pals-27 pam-1 pan-1 panl-3 pap-1 paqr-1 paqr-2 par-1 par-2 par-3 par-5 parp-1 pars-1 pars-2 pas-1
pas-2 pas-3 pas-4 pas-5 pas-6 pas-7 pash-1 pat-2 pat-4 pat-6 patr-1 pbrm-1 pbs-1 pbs-2 pbs-3 pbs-4 pbs-6 pbs-7 pcaf-1 pcbd-1 pcca-1 pcf-11 pch-2 pck-1 pck-2
pcm-1 pcmd-1 pcn-1 pcs-1 pcyt-2.1 pdcd-2 pde-12 pde-2 pde-4 pde-6 pdhb-1 pdhk-2 pdi-1 pdi-2 pdi-3 pdi-6 pdl-1 pdp-1 pdr-1 pdxk-1 pelo-1 pen-2 perm-1 perm-3 perm-5
pes-5 pes-9 pezo-1 pfd-1 pfd-3 pfd-4 pfd-5 pfd-6 pfkb-1.1 pfn-2 pfs-2 pgam-5 pges-2 pghm-1 pgk-1 pgl-3 phb-1 phb-2 phf-10 phf-14 phf-15 phf-34 phip-1 phm-2 pho-11
pid-1 pid-2 pid-3 pid-5 pie-1 pif-1 pifk-1B pig-1 piga-1 pigb-1 pigl-1 pigm-1 pign-1 pigt-1 piit-1 pik-1 piki-1 pinn-1 pir-1 pis-1 pisy-1 pix-1 pkc-1 pkc-3 pkd-2
pkg-2 pkn-1 plc-2 plc-4 pld-1 plin-1 plk-1 plk-2 plk-3 plp-1 plp-2 plpp-1.3 plrg-1 pmk-2 pmp-3 pms-2 pmt-1 pnc-1 pnn-1 pod-2 pola-1 pole-1 pole-4 polh-1 polk-1
polq-1 pop-1 popl-7 pos-1 pot-1 pot-2 ppfr-1 ppfr-2 ppfr-4 ppgn-1 pph-4.1 pph-4.2 pph-5 ppk-1 ppk-3 ppm-1.A ppm-1.D ppm-1.G ppm-1.H ppm-2 pptr-1 pptr-2 ppw-1 ppw-2 pqbp-1.1
pqn-20 pqn-21 pqn-27 pqn-39 pqn-41 pqn-48 pqn-51 pqn-53 pqn-59 pqn-65 pqn-68 pqn-70 pqn-71 pqn-80 pqn-82 pqn-87 praf-3 prcc-1 prde-1 prdh-1 prdx-2 pri-1 pri-2 prk-1 prmt-1
prmt-9 pro-1 prom-1 prp-17 prp-19 prp-21 prp-31 prp-4 prp-6 prp-8 prpf-4 prx-19 psf-1 psf-2 psf-3 psr-1 pst-1 pstk-1 ptc-1 ptl-1 ptp-1 ptp-2 ptp-3 ptps-1 ptr-16
ptr-2 ptrn-1 puf-11 puf-12 puf-3 puf-5 puf-6 puf-7 puf-9 pus-1 pvf-1 pygl-1 pyk-1 pyp-1 pzf-1 qars-1 qdpr-1 rab-1 rab-11.1 rab-14 rab-18 rab-3 rab-30 rab-39 rab-5
rab-6.2 rab-7 rab-8 rabn-5 rack-1 rad-23 rad-50 rad-51 rad-54.L rad-54.L2 rad-8 rae-1 ragc-1 ral-1 ran-1 ran-3 ran-4 ran-5 rbbp-5 rbc-2 rbd-1 rbf-1 rbg-1 rbg-2 rbg-3
rbm-12 rbm-17 rbm-25 rbm-28 rbm-3.1 rbm-3.2 rbm-39 rbm-42 rbm-5 rbm-7 rbmx-2 rbpl-1 rbr-2 rbx-1 rbx-2 rcor-1 rcq-5 rde-1 rde-10 rde-11 rde-12 rde-2 rde-3 rde-4 rde-8
rec-1 rec-8 rei-1 reps-1 rer-1 ret-1 rev-1 rfc-1 rfc-2 rfc-4 rfl-1 rfp-1 rft-2 rfth-1 rga-1 rga-2 rga-3 rga-4 rga-8 rgef-1 rgr-1 rgs-1 rgs-4 rgs-5 rgs-6
rha-1 rha-2 rheb-1 rho-1 rib-2 ribo-1 ric-19 ric-3 ric-7 ric-8 rict-1 ril-1 ril-2 rilp-1 riok-1 riok-2 rmd-1 rmd-2 rme-1 rme-2 rme-4 rme-8 rmh-1 rmh-2 rnf-1
rnf-121 rnh-1.0 rnh-2 rnp-2 rnp-5 rnp-6 rnp-8 rnr-1 rnr-2 rnst-2 rocf-1 rod-1 rol-6 rom-4 rom-5 romo-1 rop-1 row-1 rpa-1 rpa-2 rpa-4 rpac-19 rpap-2 rpb-10 rpb-11
rpb-12 rpb-2 rpb-3 rpb-4 rpb-5 rpb-6 rpb-7 rpb-8 rpc-1 rpi-2 rpia-1 rpl-10a rpl-10L rpl-11.1 rpl-11.2 rpl-12 rpl-13 rpl-13A rpl-14 rpl-15 rpl-17 rpl-18 rpl-18A rpl-19 rpl-21
rpl-22 rpl-23 rpl-23A.2 rpl-24 rpl-26 rpl-28 rpl-29 rpl-3 rpl-30 rpl-31 rpl-32 rpl-34 rpl-35 rpl-35A rpl-36 rpl-36A rpl-37A rpl-38 rpl-39 rpl-4 rpl-41.2 rpl-5 rpl-6 rpl-7 rpl-7A
rpl-8 rpl-9 rplp-0 rplp-1 rplp-2.2 rpn-1 rpn-11 rpn-12 rpn-13 rpn-2 rpn-3 rpn-5 rpn-6.1 rpn-6.2 rpn-7 rpn-8 rpn-9 rpoa-1 rpoa-12 rpoa-2 rps-10 rps-11 rps-12 rps-13 rps-14
rps-15 rps-15A rps-17 rps-18 rps-19 rps-2 rps-20 rps-21 rps-23 rps-24 rps-25 rps-26 rps-27 rps-27A rps-28 rps-29 rps-3 rps-3A rps-4 rps-5 rps-6 rps-7 rps-8 rps-9 rpsa-1
rpt-1 rpt-2 rpt-3 rpt-4 rpt-5 rpt-6 rrf-2 rrf-3 rrp-1 rrsr-1 rsa-1 rsa-2 rsd-2 rsd-3 rskd-1 rskn-1 rsl-24D1 rsp-1 rsp-2 rsp-3 rsp-5 rsp-6 rsp-7 rsp-8 rsr-1
rsr-2 rsu-1 rsy-1 rtcb-1 rtfo-1 rund-1 ruvb-1 ruvb-2 sacm-1L saeg-1 saeg-2 sam-4 sams-3 san-1 saps-1 sar-1 sars-1 sars-2 sart-3 sas-4 sas-5 sas-6 sas-7 sav-1 sax-1
sax-2 sax-7 sca-1 scav-3 scbp-2 scc-1 scc-2 scc-3 scd-1 scm-1 sco-1 scpl-3 scpl-4 scyl-1 sdc-1 sdc-2 sdc-3 sdha-1 sdha-2 sdhb-1 sdhd-1 sds-22 sdz-1 sdz-27 sdz-35
sec-12 sec-15 sec-16A.1 sec-16A.2 sec-22 sec-23 sec-24.1 sec-24.2 sec-3 sec-31 sec-5 sec-61.A sec-61.B sec-61.G sec-8 seip-1 sek-3 sel-1 sel-10 sel-5 sel-9 seld-1 selt-1.1 sep-1 serp-1.1
serp-1.2 set-1 set-10 set-16 set-17 set-2 set-21 set-25 set-26 set-3 set-32 set-4 set-9 sft-1 sftb-1 sftb-2 sftd-3 sfxn-1.2 sfxn-1.5 sfxn-5 sgo-1 sgt-1 shc-1 shk-1 shpk-1
sid-1 simr-1 sin-3 sip-1 sir-2.1 sir-2.2 ska-1 ska-3 skih-2 skn-1 skpt-1 skr-1 skr-16 skr-17 skr-18 skr-19 slc-17.1 slc-25A32 slc-25A42 slc-25A46 slc-30A5 slc-30A9 slc-36.3 slc-36.4 slc-46A
slc-9B.2 slcr-46.3 sld-2 slrp-1 sly-1 sma-10 sma-2 sma-9 smc-3 smc-4 smc-5 smc-6 smcl-1 smcr-8 smg-1 smg-2 smg-5 smg-8 smg-9 smgl-1 smgl-2 smn-1 smo-1 smp-1 smr-1
sms-1 sms-2 sms-3 smu-1 smu-2 smz-1 sna-1 sna-2 snap-1 snb-1 snf-10 snf-6 snf-7 snfc-5 snpc-1.1 snpc-1.2 snpc-3.1 snpc-3.2 snpc-3.4 snpc-4 snpn-1 snr-1 snr-2 snr-3 snr-4
snr-5 snr-6 snr-7 snrp-27 snrp-40.1 snt-2 snt-5 snu-23 snu-66 snx-1 snx-13 snx-3 soc-2 sod-1 sod-2 sod-4 sop-2 sop-3 sor-3 sorf-1 spas-1 spat-1 spat-2 spat-3 spc-1
spcs-1 spcs-2 spcs-3 spd-1 spd-2 spd-5 spdl-1 spds-1 spe-39 spe-41 spe-44 spe-46 spe-48 spe-6 spe-9 spg-7 sph-1 sphk-1 spk-1 spn-4 spo-11 spr-1 spr-2 spr-4 spsb-1
spsb-2 spt-16 spt-5 sptf-3 sptl-1 sptl-3 sqd-1 sql-1 sqst-1 sqv-1 sqv-3 sqv-4 sqv-6 sqv-8 srbc-58 src-1 srd-38 srd-4 srd-44 sre-18 sre-23 sre-40 srg-36 srg-53 srgp-1
srh-16 srh-170 srh-185 srh-2 srh-212 srh-269 srh-76 srh-8 srh-89 sri-5 srm-3 srp-7 SRP54 srpa-68 srpa-72 srr-10 srr-3 srsx-10 srt-16 sru-35 sru-48 srw-86 srw-90 srw-95 srx-21
srx-93 srz-58 srz-69 srz-97 ssb-1 ssl-1 ssup-72 sta sta-1 sta-2 stau-1 stc-1 stdh-1 sti-1 stip-1 stl-1 stn-2 sto-4 str-106 str-12 str-138 str-206 str-225 str-253 str-90
strl-1 strm-1 stt-3 suca-1 sucg-1 such-1 sucl-1 sucl-2 suco-1 suds-3 suf-1 sulp-8 sumv-1 sun-1 sup-1 sup-35 sup-36 sup-37 sup-46 sup-9 supr-1 sur-2 sur-7 sut-1 sut-2
svh-2 swd-2.2 swp-1 sws-1 swsn-1 swsn-2.2 swsn-3 swsn-4 swsn-6 swsn-9 swt-1 swt-4 syd-2 syd-9 syf-1 syf-2 sygl-1 sym-3 sym-4 symk-1 syp-1 syp-2 syp-3 syp-4 syp-5
syp-6 sys-1 syx-16 syx-5 syx-7 szy-20 szy-4 taap-1 tac-1 tads-1 taf-10 taf-11.1 taf-11.2 taf-11.3 taf-12 taf-3 taf-4 taf-5 taf-6.1 taf-6.2 taf-7.2 taf-8 tag-115 tag-123 tag-124
tag-131 tag-151 tag-266 tag-267 tag-273 tag-280 tag-281 tag-294 tag-30 tag-322 tag-325 tag-335 tag-340 tag-342 tag-353 tag-51 tag-52 tag-65 tag-72 tag-77 tam-1 tank-1 tap-1 tars-1 tasp-1
tat-3 tat-4 tax-6 tba-2 tbb-1 tbb-2 tbc-1 tbc-11 tbc-14 tbc-20 tbc-3 tbc-9 tbcb-1 tbcd-1 tbck-1 tbg-1 tbx-2 tbx-9 tcab-1 tceb-3 tcer-1 tctn-1 tdc-1 tdp-1 teg-1
teg-4 tent-5 tfg-1 tftc-1 tftc-5 tgn-38 thoc-1 thoc-2 thoc-3 thoc-5 thoc-7 tiar-1 tiar-2 tim-1 timm-17B.1 timm-23 tin-13 tin-44 tin-9.1 tin-9.2 tipn-1 tir-1 tkt-1 tlf-1 tlp-1
tmbi-4 tmed-1 tmed-10 tmed-12 tmed-13 tmed-3 tmed-4 tmem-107 tmem-131 tns-1 toc-1 toca-1 toe-1 toe-2 tofu-1 tofu-2 tofu-5 tofu-6 tofu-7 tol-1 tom-1 tomm-20 tomm-40 tomm-7 tomm-70
top-2 tos-1 tost-1 tpa-1 tpp-2 tppp-1 tra-1 tra-4 tram-1 trap-1 trap-2 trap-3 trap-4 trcs-1 tre-1 tres-1 tric-1B.2 trm-1 trm-2A trpa-1 trpl-2 trpp-10 trpp-4 trpp-6 trpp-8
trpp-9 trr-1 trxr-1 try-1 try-3 try-5 tsen-34 tsfm-1 tsn-1 tsp-19 tsp-21 ttb-1 ttc-37 ttc-4 ttc-7 ttll-4 ttr-53 ttx-7 tub-2 tufm-1 tufm-2 tut-2 twf-2 twk-10 twk-13
twk-24 twk-45 twk-5 txbp-3 txdc-9 txt-19 tyms-1 tyr-1 tyr-3 uaf-2 uba-1 uba-2 uba-5 ubc-12 ubc-18 ubc-19 ubc-20 ubc-21 ubc-22 ubc-25 ubc-3 ubc-6 ubc-7 ubc-9 ubh-4
ubl-5 ubq-1 ubq-2 ubql-1 ubr-4 ubr-5 ubxn-1 ubxn-2 ubxn-3 ubxn-4 ubxn-6 ucp-4 ucr-1 ucr-2.1 ucr-2.2 ucr-2.3 uev-1 uev-3 ufbp-1 ufc-1 ufd-1 ufd-2 ufd-3 ufm-1 uggt-1
ugt-12 ugt-18 ugt-20 ugt-28 ugt-40 ugt-50 ugt-61 ugt-64 ugtp-1 ulp-2 ulp-3 ulp-5 umps-1 unc-1 unc-101 unc-103 unc-108 unc-11 unc-112 unc-115 unc-116 unc-119 unc-120 unc-132 unc-14
unc-16 unc-23 unc-25 unc-26 unc-32 unc-33 unc-36 unc-37 unc-40 unc-42 unc-45 unc-49 unc-50 unc-59 unc-60 unc-61 unc-69 unc-73 unc-76 unc-80 unc-85 unc-89 unc-93 unc-94 unc-95
ung-1 upp-1 uri-1 urm-1 usip-1 uso-1 usp-14 usp-3 usp-33 usp-39 usp-46 usp-48 usp-5 usp-50 utp-20 uvs-1 vab-1 vab-10 vab-19 vacl-14 vamp-7 vamp-8 vang-1 vars-1 vbh-1
vdac-1 vgln-1 vha-1 vha-10 vha-12 vha-13 vha-14 vha-15 vha-16 vha-17 vha-18 vha-19 vha-4 vha-7 vha-8 vha-9 vig-1 viln-1 vnut-1 vpr-1 vps-15 vps-18 vps-2 vps-20 vps-24
vps-25 vps-26 vps-28 vps-32.1 vps-33.1 vps-33.2 vps-35 vps-37 vps-39 vps-4 vps-45 vps-50 vps-51 vps-52 vps-60 vrk-1 vrp-1 W01C8.5 wago-1 wago-4 wah-1 wapl-1 wdfy-2 wdfy-3 wdr-20
wdr-23 wdr-46 wdr-48 wdr-5.1 wdr-5.2 wdr-5.3 wdr-60 wee-1.3 wht-3 wht-7 wip-1 wrb-1 wrm-1 wrt-3 wrt-5 wts-1 wve-1 wwp-1 xbp-1 xbx-6 xnd-1 xnp-1 xpa-1 xpb-1 xpf-1
xpo-1 xpo-2 xpo-3 xrep-4 xrn-2 Y54G9A.7 Y73E7A.6 Y74C10AM.1 yars-2 yif-1 ymel-1 zak-1 zen-4 zfp-1 zfp-2 zfp-3 zhit-1 zhit-3 zhp-1 zhp-2 zig-11 zig-8 zip-1 zip-2 zip-3
zip-4 zip-9 zipt-1 zipt-11 zipt-2.4 zipt-7.2 zipt-9 zmp-3 znf-207 znf-598 znfx-1 zoo-1 ztf-13 ztf-17 ztf-18 ztf-23 ztf-25 ztf-28 ztf-3 ztf-7 ztf-9 zwl-1 zyg-1 zyg-11 zyg-12
zyg-8 zyg-9 zyx-1
